Organism: Homo sapiens
Source: Human Phenotype Ontology gene annotations

Genes with this phenotype in their diseases (28):
- ADA2 (adenosine deaminase 2): Diamond-Blackfan anemia (ORPHA:124, frequent)
- CDAN1 (codanin 1): anemia, congenital dyserythropoietic, type 1a (OMIM:224120)
- GATA1 (GATA binding protein 1): Diamond-Blackfan anemia (ORPHA:124, frequent)
- HEATR3 (HEAT repeat containing 3): Diamond-Blackfan anemia (ORPHA:124, frequent)
- RACGAP1 (Rac GTPase activating protein 1): Anemia, congenital dyserythropoietic, type IIIb, autosomal recessive (OMIM:619789, 1/1)
- RPL11 (ribosomal protein L11): Diamond-Blackfan anemia (ORPHA:124, frequent)
- RPL15 (ribosomal protein L15): Diamond-Blackfan anemia (ORPHA:124, frequent)
- RPL18 (ribosomal protein L18): Diamond-Blackfan anemia (ORPHA:124, frequent)
- RPL26 (ribosomal protein L26): Diamond-Blackfan anemia (ORPHA:124, frequent)
- RPL27 (ribosomal protein L27): Diamond-Blackfan anemia (ORPHA:124, frequent)
- RPL31 (ribosomal protein L31): Diamond-Blackfan anemia (ORPHA:124, frequent)
- RPL35 (ribosomal protein L35): Diamond-Blackfan anemia (ORPHA:124, frequent)
- RPL35A (ribosomal protein L35a): Diamond-Blackfan anemia (ORPHA:124, frequent)
- RPL5 (ribosomal protein L5): Diamond-Blackfan anemia (ORPHA:124, frequent)
- RPL8 (ribosomal protein L8): Diamond-Blackfan anemia (ORPHA:124, frequent)
- RPL9 (ribosomal protein L9): Diamond-Blackfan anemia (ORPHA:124, frequent)
- RPS10 (ribosomal protein S10): Diamond-Blackfan anemia (ORPHA:124, frequent)
- RPS15A (ribosomal protein S15a): Diamond-Blackfan anemia (ORPHA:124, frequent)
- RPS17 (ribosomal protein S17): Diamond-Blackfan anemia (ORPHA:124, frequent)
- RPS19 (ribosomal protein S19): Diamond-Blackfan anemia (ORPHA:124, frequent)
- RPS20 (ribosomal protein S20): Diamond-Blackfan anemia (ORPHA:124, frequent)
- RPS24 (ribosomal protein S24): Diamond-Blackfan anemia (ORPHA:124, frequent)
- RPS26 (ribosomal protein S26): Diamond-Blackfan anemia (ORPHA:124, frequent)
- RPS27 (ribosomal protein S27): Diamond-Blackfan anemia (ORPHA:124, frequent)
- RPS28 (ribosomal protein S28): Diamond-Blackfan anemia (ORPHA:124, frequent)
- RPS29 (ribosomal protein S29): Diamond-Blackfan anemia (ORPHA:124, frequent)
- RPS7 (ribosomal protein S7): Diamond-Blackfan anemia (ORPHA:124, frequent)
- TSR2 (TSR2 ribosome maturation factor): Diamond-Blackfan anemia (ORPHA:124, frequent)

Phenotype: Macrocytic dyserythropoietic anemia
Identifier: HP:0005532
Synonyms: Macrocytic dyserythropoietic anaemia
Parent terms: is a Macrocytic anemia
